# GO0071223 cellular response to lipoteichoic acid

Organism: Homo sapiens
Source: miEAA, miRWalk GO mature

microRNAs (16):
hsa-miR-155-5p, hsa-let-7i, hsa-miR-145-5p, hsa-miR-98-5p, hsa-miR-22-3p, hsa-miR-335-5p, hsa-miR-105-5p, hsa-miR-186-5p, hsa-miR-19a-3p, hsa-miR-19b-3p, hsa-miR-106b-5p, hsa-miR-1-3p, hsa-miR-21-5p, hsa-let-7i-5p, hsa-miR-146a-5p, hsa-miR-26b-5p
